Organism: Caenorhabditis elegans
Source: Alliance of Genome Resources curated wild-type expression

Genes expressed here (2):
- egl-18 (Putative transcription factor egl-18): (Nematoda Life Stage, in situ reporter) PMID:11532911
- elt-6 (Transcription factor elt-6): (Nematoda Life Stage, in situ reporter) PMID:11532911

Structure: ABalpappaaa
embryonic cell
Identifier: WBbt:0006724
Parent terms: is a apoptotic cell; is a embryonic cell
